# spliceosomal complex assembly

Organism: Homo sapiens
Source: miEAA, miRPathDB GO Biological process mature

microRNAs (3):
- hsa-miR-149-5p
- hsa-miR-133b
- hsa-miR-1-3p
